Organism: Homo sapiens
Source: Enrichr library GO Biological Process 2026
Set type: genes annotated to a Gene Ontology biological process
Resource: http://www.geneontology.org/

Genes (54):
ATG5 AURKB BAZ1B CCNA2 CDK2 COPS5 DCAF1 DSCC1 ESCO1 ESCO2 FAM20C FN3K FN3KRP GOLGA7 HLCS JAK2 MAP3K12 METAP1D PADI4 PARP1 PARP10 PARP11 PARP12 PARP14 PARP15
PARP16 PARP2 PARP3 PARP6 PARP8 PARP9 PDF PKN1 RBX1 RHBDD1 RNF7 RPS6KA4 RPS6KA5 SENP8 STT3A STT3B SUMF1 SUMF2 TIPARP TNKS TNKS2 TPST1 TTL UBA3 UBE2F
UBE2M UCHL3 ZC3HAV1 ZDHHC9

Set: Post-translational Protein Modification (GO:0043687)
